Compounds and their targets, Probes & Drugs
Organism: Homo sapiens

PD179884: SIGMAR1 (biochemical pActivity 8.48); HTR1A (biochemical pActivity 6.53)
PD242371: SIGMAR1 (biochemical pActivity 8.66)
OSM-S-209: SIGMAR1 (biochemical pActivity 8.68)
PD075319: SIGMAR1 (biochemical pActivity 8.7)
PD242013: SIGMAR1 (biochemical pActivity 8.77)
PD128041: SIGMAR1 (biochemical pActivity 8.85); KCNH2 (cellular pActivity 5.2)
Sigma-1 receptor antagonist 3: SIGMAR1 (biochemical pActivity 8.94); KCNH2 (cellular pActivity 5.81)
OSM-S-198: SIGMAR1 (biochemical pActivity 9.0)
PD241873: SIGMAR1 (biochemical pActivity 9.04)
PD230548: SIGMAR1 (biochemical pActivity 9.07)
PD242395: SIGMAR1 (biochemical pActivity 9.11)
PD241894: SIGMAR1 (biochemical pActivity 9.21; cellular pActivity 9.21)
PD089991: SIGMAR1 (biochemical pActivity 9.33)
PD243172: SIGMAR1 (biochemical pActivity 9.37)
PD241891: SIGMAR1 (biochemical pActivity 9.46)
Phenylpropylamine derivative 3: SIGMAR1 (biochemical pActivity 9.52)
WQ 1: SIGMAR1 (cellular pActivity 10.28)
E1R: SIGMAR1 (cellular pActivity 7.37)
PD242489: SIGMAR1 (cellular pActivity 7.75)
PD242788: SIGMAR1 (cellular pActivity 7.99)
PD242845: SIGMAR1 (cellular pActivity 8.19)
PD242490: SIGMAR1 (cellular pActivity 8.21)
PD243051: SIGMAR1 (cellular pActivity 8.7)
PD242995: SIGMAR1 (cellular pActivity 9.05)
PD217298: SIGMAR1 (cellular pActivity 9.68)
OPC-14523: SIGMAR1 (modulator; biochemical pActivity 7.33); HTR1A (modulator)
SIK-IN-1: SIK1 (biochemical pActivity 10.0); SIK2 (biochemical pActivity 9.4); SIK3 (biochemical pActivity 8.82)
PF-07899895: SIK1 (biochemical pActivity 9.11); SIK3 (biochemical pActivity 8.94); SIK2 (biochemical pActivity 9.38)
ARN-3236: SIK1 (inhibitor; biochemical pActivity 7.67); SIK3 (inhibitor; biochemical pActivity 8.18); SIK2 (inhibitor; biochemical pActivity 9.0)
WAY-322406: SIK2 (biochemical pActivity 9.0); SIK1 (biochemical pActivity 9.15); SIK3 (biochemical pActivity 9.0)
MRIA9: SIK2 (inhibitor; biochemical pActivity 7.32; cellular pActivity 6.74); SIK3 (inhibitor; biochemical pActivity 7.66; cellular pActivity 6.9); SIK1 (inhibitor; biochemical pActivity 7.26; cellular pActivity 6.29)
JRD-SIK1/2i-4: SIK2 (inhibitor; biochemical pActivity 8.64); SIK3 (biochemical pActivity 6.4); SIK1 (inhibitor; biochemical pActivity 8.14)
MR7: SIK3 (cellular pActivity 4.85); SIK2 (cellular pActivity 4.85); SIK1 (cellular pActivity 4.85)
GLPG4970: SIK3 (inhibitor; biochemical pActivity 9.15); SIK2 (inhibitor; biochemical pActivity 9.52)
(S)-sirtinol: SIR2 (biochemical pActivity 4.18); SIRT2 (biochemical pActivity 4.41); SIRT1 (biochemical pActivity 4.17)
(R)-sirtinol: SIR2 (biochemical pActivity 4.21); SIRT2 (biochemical pActivity 4.31); SIRT1 (biochemical pActivity 4.26)
PD119237: SIR2 (biochemical pActivity 5.06); TYMS (biochemical pActivity 5.7)
SRT-2104: SIRT1 (activator, modulator; drug target)
CAY10591: SIRT1 (activator; biochemical pActivity 6.0)
Sirt2-IN-2: SIRT1 (biochemical pActivity 4.0); SIRT2 (biochemical pActivity 6.92)
